Organism: Homo sapiens
Source: Enrichr
Each entry lists genes read from a pathway figure of a published paper.

PMC6052888 F8: CD4, KEAP1, CUL3, MYC, ROS1, MTOR
PMC6053273 F5: BDNF, BCL2, TSC2, EEF2, NGF
PMC6053276 F1: LATS2, LATS1, MST1, NF2, SAV1
PMC7072930 F2: SMAD5, SMAD4, SMAD1, ENPP2, MTOR
PMC6054401 F7: TGFB1, SMAD3, ATF3, SMAD2, SMAD4, CUL3
PMC6056002 F2: IL10, NAMPT, CD38, RAC1, PAK4
PMC6056039 F1: MAF, ZAP70, FOS, CD28, NFATC1, ITK, IL2, LAT
PMC6056231 F9: GSK3B, LRP6, SNAI2, AXIN1, LRP5, DKK2
PMC6057036 F7: LATS2, YAP1, LATS1, CCND1, TAFAZZIN, RASAL2
PMC6057898 F3: ACAN, COL2A1, PER2, PER1, SOX9, NFIL3, SIRT1, CLOCK
PMC6057902 F2: BCL2, BAX, SIRT1, SIRT3, FOXO1, JAK2
PMC6059011 F1: TSG101, RAB31, RAB7A, RAB27A, RAB27B, ARF6
PMC6059364 F2: SCO2, GADD45B, BCL6, BAD, TP53, PTEN, KLF4, MDM2
PMC6060409 F2: TLR2, MYD88, MAVS, STAT1, IRF9, TLR6, TLR4
PMC6060673 F1: CXCL8, IL1B, IL6, TH, CD14, TLR4
PMC6061130 F3: BCL2L13, PINK1, BNIP3L, FUNDC1, MFN2, MFN1
PMC6061680 F1: INS2, RPTOR, RPS6, PPARG, PTEN, TSC2, INS
PMC6063820 F2: LATS2, LATS1, TAFAZZIN, MST1, PTEN, PDK1, FOXO3, SAV1
PMC6063820 F3: LATS2, LATS1, MST1, PTEN, PDK1, FOXO3, SAV1
PMC6514153 F3: SRC, GSK3B, DAB1, LIMK1, RAC1, VLDLR, CLASP2, CDC42
PMC6064203 F3: BTD, PEG3, RPLP2, TNFRSF25, NME2
PMC6066232 F1: PAICS, ATIC, PFAS, ADSL, PPAT, GART
PMC6066316 F8: RIPK3, XIAP, MLKL, RIPK1, IFNAR1, TLR4
PMC6067120 F4: ARNT, CYP1A2, CYP1A1, AHR, COMT
PMC6068130 F1: QPRT, KYNU, ACMSD, KMO, IDO1
PMC6069411 F2: BCL9, MMP7, GSK3B, SOX2, APC, MAL, IGF2BP1, CD44
PMC6070639 F2: ATF2, GPX1, TFAM, NRF1, IGF1, MTOR
PMC6070710 F8: POLA2, POLE, UBC, RFC2, GMNN, RFC3, MCM4, MCM10
PMC6070887 F2: IL10, IL6, IL27, FAS, IFNG, MTOR, FOXP3
PMC6071982 F4: HELZ2, RXRA, DAGLA, FASN, SCARB1, ACACA
PMC6071982 F5: AHCY, GSR, GSS, CTH, GSTA1, GART, MTR, OPLAH
PMC6072563 F1: CDK6, STAT3, CDK4, EGFR, JAK1
PMC6073096 F4: SSB, RAD51, ATM, BRCA1, BRCA2, ATR
PMC6073120 F4: SNX1, ARRDC3, WWP2, RAB11A, RAB11B
PMC4774567 F1: SP1, CDK6, SFPQ, SRSF1, SOX17, BAX, LTBP3
PMC6073339 F2a: PPARA, FAS, UCP2, PDK4, PDK1
PMC6073374 F1: PRR5, FOXO6, RICTOR, EIF4E, FOXO4, DEPTOR, MTOR, FOXO3
PMC6073630 F3: BCL6, CDH1, AGO2, E2F3, PTEN, PUM2
PMC6073671 F1: XBP1, CAT, BCL2, PTEN, ATF6, ATF4
PMC6073722 F3: APCS, CDC34, CDC23, CDC16, CDC27, ELP3, SIRT2, SKP2

Collection: PFOCR Pathways 2023
